Accessory olfactory bulb, glomerular layer
Mus musculus (genes given as human orthologs), Harmonizome dataset Allen Brain Atlas Adult Mouse Brain Tissue Gene Expression Profiles

Set type: tissue
Association: gene-tissue associations by differential expression of gene across tissues
Measurement: gene expression by in situ hybridization

High expression (1591):
ZNRF1, CLCN7, SYMPK, PABPN1, ARHGEF17, ART1, PCDHB8, CBY1, FAF2, ANO6, DENND5B, ZMIZ2, TAB1, RASA1, CACNA1C, ZDHHC17, KIF2A, MSL1, HNRNPH1, SLC12A6, NAA25, CDK13, ANKRD23, STOX2, SLC35G6,
APC, KCNH5, ZFAT, SLC12A9, NSD2, AMIGO1, CAMK2B, STX1B, ARHGEF11, HOXC8, GMEB2, SFI1, ZDHHC24, CNNM4, DNAL4, WDR20, SYVN1, CDIN1, UBALD1, DESI1, RUSC1, INCENP, ANKLE2, ARF5, NPAS4,
DCLK2, SLC9A9, PURB, LTBR, CDS1, ARID1A, TAF15, PALM, NUP85, FGF12, ASTE1, PLCG1, BCLAF3, ZNF335, INSYN2A, CNTNAP3, C11orf96, SARNP, JAK2, SMAP1, NAT10, TSGA10, ZKSCAN3, ZEB1, PTP4A1,
BPTF, RBM20, CSDC2, TRIM44, CCDC90B, PPP1R26, PDLIM7, CPA6, YTHDC1, UBD, ZNF512B, ALX4, CIC, CLCN3, ZNF608, REV1, SOST, RC3H1, KANK3, SAP130, EML5, MYO1G, C1QTNF12, IFT140, METTL2A,
TXNDC16, SYNGR4, MGA, ITGAV, TMCO6, CAMK1, LRCH4, B9D2, EPC1, SMC3, BATF2, TOR2A, HDAC5, DSCAML1, PIWIL2, FMN2, PHRF1, ZNF469, C2CD5, ATXN3, ADRA1A, RASSF8, CEP170, ZNF583, MNT,
KDM6B, RAP2A, PRIMPOL, C8A, NUP107, RAB8A, ZNF775, TEX264, MED13L, PEX11A, TANC2, PACSIN2, FXN, KLHL3, RGR, UGGT2, EID2B, RUNX1T1, TET1, PEX26, TRPM5, SOBP, ZEB2, BDKRB1, EYA3,
ZNF287, LRCH2, MED26, FOXN4, RINT1, ZNF292, MAGEA11, RB1, DUSP9, GNG4, RNF216, FASTKD3, SMARCAD1, KCNB2, PLP2, CACNB3, DNMT1, KLF3, PROP1, PPP1R16B, NDNF, FILIP1L, LATS1, DOT1L, SH3BP4,
HEATR5B, PPP4R2, CNOT3, LRP2, CNBP, ABHD13, ASAP2, ZNF202, ZBTB12, STK38L, MPP2, SLC25A19, SLFN5, TET2, CLCN1, TXLNB, DMAC1, CHD3, GPRC5B, SP8, RAB11FIP4, TENT4B, VSIG2, ZSWIM9, CCAR1,
ARMCX2, FAM20C, TRADD, NRROS, UBE2E2, CGAS, MED13, SLCO5A1, SYNGAP1, RMP64, CETN1, PCDHGA9, DACT1, TRMU, SNTG2, CACNA1H, IRF4, TSLIG3B, NEIL1, H2AC4, YPEL4, GCDH, CD200R1L, TTYH3, PCDHGA10,
JMJD6, H1-3, RRAGD, WIZ, SCGN, PHF21A, RBM44, ZNF704, CIMAP1C, TRDN, TTPAL, RAD17, TEX38, ALG8, C1QTNF4, CMKLR1, PCDHA10, HMGN1, PRCC, ABR, C1orf56, UMPS, C6orf118, GALNTL6, DUS3L,
TET3, UBE2D3, GREM1, SEC14L1, HBP1, LRRC2, DUSP14, DLG2, ZFP1, KIF2B, CACNA1E, PSCA, BTAF1, IL1RN, CDC42SE1, DCAKD, ISOC1, TAFA3, KCNF1, LGR6, SIAH1, ZDHHC21, CIRBP, CEP20, GABRA5,
CCDC12, RNF223, CARNMT1, C3orf18, GTF2A1, SLF2, ZNF266, SPATA46, CELF2, ZFTA, GRIP2, CARMIL1, QRFP, CPA2, ACIN1, C11orf58, SUN1, MXD3, WASF1, ZBTB7C, NAV1, RASA2, SERINC5, CHERP, STKLD1,
ZFP37, ZNF777, BRCC3, TRPM7, UBE2E3, OR11A1, PIRT, CPNE4, TIAL1, GPR34, LAMA3, RAC2, SP2, CAPN6, PRSS27, TBX19, LPCAT1, ZDHHC18, PPM1J, H2BC4, TNRC6B, TAS2R31, RAMP2, CNPPD1, RAP1B,
ABT1, PLCB2, ANKRD42, MAP3K1, CEP89, HIVEP2, RFC2, UBALD2, CNNM1, CRMP1, PPP3CC, MAPKBP1, OSBP, IGLON5, NPHP1, FAM184A, ZBTB43, PITPNM3, TMEM253, SESTD1, CCDC88A, CPNE6, PCDHGA1, ASTN1, CHRM2,
MARS1, EVI5, ATP6V1G3, ZNF32, SOX4, DRC7, BMPR1A, PLEKHA5, CITED2, PRDM4, DSC1, PPFIBP1, TCF23, STXBP6, SELP, SH3TC1, RETREG3, CALU, PLPPR5, LMNB2, RBM15, RLF, KCND1, TFDP1, ARFGEF1,
GRIA2, FCHSD1, NUFIP2, HEYL, PCDHGA5, FBXO43, HOXA3, MED23, SKA2, PANX1, MAPKAPK5, TSHZ1, PCIF1, NFATC2, POLG, DLGAP4, IFFO1, RUBCN, PHF2, PELP1, HDDC3, RHPN2, NUP214, XPO6, RSAD1,
NCF4, PCDHGA4, CDHR1, HAT1, BRMS1, ARGLU1, LCOR, TBX21, CCSAP, VPS9D1, MORN4, OR10V1, ATXN1, RNF24, ETFDH, IGSF3, INO80, KLHL7, GANAB, RRP1B, NKAIN1, GRB14, GRB2, PCDHA6, CNIH4,
HSF1, TRARG1, GP1BA, BEND7, ZP1, RBM12B, CDK12, KRT39, RNF41, ZNF799, ADAMTS19, BRD2, TMEM120A, ZBTB44, SMARCE1, C4orf17, RGL1, FNDC7, PRP4K, ZNF143, AJAP1, KMT2C, LOC100506944, ZC3H7B, CCDC57,
YBX1, NANOG, TMEM71, FAM171B, ZC3H12A, SOS2, NAALADL1, ANKS3, PRMT2IP, RECQL, RASA3, MSL2, PHKA1, MKNK2, PCSK7, CNKSR1, SLC25A40, COL20A1, ARL2BP, PCDHGA11, NECTIN1, ZC3H4, NUP98, C11orf52, RNF126,
GID4, CGGBP1, NOB1, ATP4B, PCBP3, PAX2, MYF6, GCNT1, GAREM1, INTS6, ZBTB5, HIRA, CTBS, ZNF146, TNFAIP8, NFAT5, PCDHGB4, ULK1, TMEM91, ITGB8, GARIN5B, ZDHHC13, H2BC17, CTBP2, GCFC2,
ROBO2, PTPRK, KBTBD11, GNGT2, SP3, STK40, IL1RAPL1, FYB1, SLC25A53, PLEKHA1, MLST8, SAG, OR10P1, EXOSC5, ADCY8, AP1S3, TCF12, PRRC2C, RIPOR2, NET1, AFG2A, CACNA1D, IKBKG, FCGR1A, NR6A1,
ZNF787, PHIP, ANAPC1, ANKRD6, MCMDC2, EOMES, ITGAL, WDR91, TRIO, PPDPF, ATL2, GPRIN1, PTGR1, ADAMTS5, ZNF770, CHCT1, ACKR2, KIAA0513, LOC728763, MYBPHL, PTPRO, PHC2, ABL2, PLEKHA2, GPSM1,
SAFB2, FOS, ISG20L2, PDE4DIP, AFP, KCNJ3, USP6NL, KDM3A, RHOQ, RIOX1, BICRA, KCNK5, KLHL30, BLTP2, SARM1, HOMER2, CCDC169, GRM8, ACVR1, GAPVD1, SDR42E1, LRRC55, ZMYM1, SULT1B1, EPHA3,
DYNLT1, FBXO46, PLA2G2D, MRGPRG, RPTOR, SHKBP1, A4GNT, SKIC3, KDM5C, MYEF2, TCEAL7, TLNRD1, SRSF10, DNMT3B, ENDOV, DNTTIP1, TCTN2, HCN3, METAP1D, CSE1L, NRIP3, NMB, S1PR3, OPA3, TEPSIN,
SOX12, KRT36, NUMA1, HOXC13, DMRT2, IPO13, CREB3, HSPA12B, COA8, PM20D1, SIAH2, MEIS2, GATA5, H2AC25, CPSF4, NPFFR2, ZNF276, USP34, HNRNPL, HUS1, IFT27, PRR29, EVC2, ZNF236, SYNPR,
USF2, LGR5, BTRC, NOP14, CCR4, PPP1R18, UBA7, ZNF445, GDF1, SLC9A5, DPP6, KCNV1, SV2A, IQCC, RSPH6A, LRRC14B, TJP1, PCDHA4, SH2B2, WDFY1, C6orf120, MAP2K1, RTBDN, EDC4, MEIS3,
CAVIN3, POLR3D, PKN2, MPHOSPH10, RAI1, CIRSR, FERD3L, JAKMIP2, CSN3, DNAH11, OTOP2, GPR139, CD37, CLIC4, GPR61, ZNF397, KRT75, VAV2, TAF7L, SLC38A9, TEX35, CDC42EP3, LRRC63, IBTK, SFPQ,
SH3BGRL2, ZNF280D, KCTD20, TSPOAP1, PPP1R3C, INHBA, MBNL3, PYCR1, ARFGAP1, RINL, PSME2, DLL1, TYROBP, C2CD4A, TCOF1, SLC6A17, C16orf95, HECTD4, PHLDA2, GZF1, ATP11C, SPTY2D1, MTO1, SYT10, SMAD7,
KRT71, CDCP1, ADGRB1, RPSA, HNRNPAB, TATDN2, C16orf46, RSPO1, SCAP, CASK, SCUBE1, TRIM33, PSRC1, SHISA7, APOOL, PIP4K2C, GLG1, TMEM151A, TREX2, CASP3, NFATC1, ZER1, C15orf40, HES5, TP63,
AEBP2, INTS14, BBS5, TGM6, SERTAD4, GTF2IRD1, FASTKD2, BCCIP, VSIG4, FKBP7, SALL3, NUP153, HOXD12, MTMR1, COL24A1, MOB3C, C18orf54, ZNF267, ZNF827, FDXACB1, DEUP1, PCED1A, ZFR2, SLC2A12, PCDHGB2,
MAPKAPK3, PIAS2, ERVFRD-1, GMIP, NAIF1, ITSN2, SNX24, OXSM, PCF11, HNRNPH3, ZBED3, NFXL1, PCDHGA8, CYP1A2, SYBU, ACTL7A, SBF2, SPATA31G1, ADAMTS7, CHRNG, TMA7, JPH2, POU3F4, CCNI, ZNF322,
MAPK3, B4GALT2, PIGL, ZFP36L2, PRMT6, FARSA, COX17, ELL, ADRA1D, TEX44, LYST, NRG2, MAN2C1, CLN6, TMEM39B, GHDC, FER1L5, AFG1L, TIMM44, ABCC1, PDS5B, TBC1D21, CDHR5, ZAR1, CLVS1,
STK39, PPFIA1, RANBP17, CTDSP1, BRPF1, USP27X, PLEKHG4, ELFN1, UBE2D1, MARK3, GRIK5, KY, DTWD2, SLC39A2, GNAI3, KRTDAP, GIPR, UNK, MAF1, MCL1, U2SURP, RFX2, PPIL4, IST1, NUP93,
FSTL5, PCDHB5, ADGRG3, GNGT1, OR2V2, MAB21L4, ETV4, MAT2A, MYOG, AZGP1, SRRT, PSMB9, INS, PPM1E, CPSF6, ZBTB37, CSNK1D, PIP5K1C, NGRN, TSLIG3A, PXYLP1, C19orf67, MRPL3, PTPRN, EXTL1,
SOX30, NECAB3, RAP1GAP2, SCN4A, CNTF, CXorf66, ZNF319, KAT6A, TMEM179B, FAM163B, HDAC9, KLHL20, PCDHGB6, ZNF710, HMGCL, SMARCD1, SLC22A25, TNIK, ADGRE1, CAMSAP3, ASIC1, BLOC1S3, DHX32, BTG2, LOC390937,
TMEM42, TOB2, ZNF446, CIAO2A, ZNF711, NKAP, SS18, TBL1X, PI16, GALNT4, PLIN1, CCAR2, GYPC, BMS1, HELB, FCRLA, ATXN7L2, UQCRQ, IKZF5, ATP6V0D2, TPH1, EHMT1, SLFN12L, CKM, ZC4H2,
SLC22A1, DNAJC11, RAG2, FURIN, TSC2, NUP54, LPO, DMRTC2, FAM219B, CRYGD, ARHGAP33, AIMP1, CHODL, C5orf47, ELP5, SLPI, ZNF672, MLLT6, CNRIP1, PLEKHO1, PRAM1, XIAP, SPATA32, EHBP1, HTR7,
UMOD, DFFB, RADIL, C1orf53, FAM124A, GSE1, ADCYAP1R1, KIRREL3, SPMIP10, OPCML, LRRC30, TNFRSF19, MMP23B, PTEN, OR1L8, CDYL, DERL3, MAZ, SNW1, CHD8, HNRNPLL, PAQR3, GPCPD1, MON1B, LRRC7,
LMF1, VAMP3, CPM, CCDC59, GPR149, ENPP1, CD2AP, TGM4, KRT34, CCNL1, DHX40, MMP25, EDNRB, SEMA6C, HGS, ARHGAP23, TRPM1, SLC22A3, HOXA5, RAB5C, RAB32, PAK4, ZC2HC1A, TCHP, TBX4,
ACVR2B, RYR2, COL23A1, FGD1, MTPAP, NICN1, DNAH8, NUP133, SIK2, TMEM132C, PARP6, BAG4, VPS37B, FOSB, TYRP1, ECD, POGK, CCDC71L, YIPF1, INTS10, ANKAR, PPP1R15B, CHRND, GRIK3, ZSCAN5B,
CARD6, ELF3, TTC21B, MAST2, DRG1, NOTCH2, KDM6A, ABCG1, WDR19, SALL1, PIP4K2A, BAZ2A, DYNC1I1, ZNF274, MTFR1L, SEMA3C, RNF7, TFCP2L1, DOCK2, CHST11, RAB33B, XPNPEP1, TMEM102, FER, E2F8,
SNRNP200, BORCS6, CHST14, YLPM1, IHH, YIPF7, CDKL3, KIAA0753, LIN7C, SLC16A9, PHEX, ANKRD34A, AMELY, DOCK5, SFMBT1, PAX6, GDF6, SPESP1, IL1B, KIF26A, CHSY1, BCL11A, FLRT1, DZIP1L, TNFRSF10A,
COX20, TCP11L2, ATP2B1, EEF1D, MST1R, BCL6, IBSP, PRKG1, PTPN20, MBTPS2, KLF11, ZC3H11A, SMG7, ADAM33, CENPT, CEMIP2, ZFP28, ZDHHC19, CTCF, CSNK1A1, DVL2, CATSPER1, FITM1, SLC30A2, OTUD6A,
LIMA1, INPP5J, GTF3C1, ZNF408, SEMA3A, TPR, NTN4, ZFP36L1, KDELR1, LCA5, DECR1, GLT6D1, RTL1, SRCAP, PIGS, GARRE1, CACNG5, COL27A1, PPP1R1A, DCAF17, TGM1, TBP, LAMTOR1, PEX10, HADH,
BLK, LHFPL6, SWSAP1, TFEB, TBC1D22B, GPN1, CNDP2, ALG10, TRPC4, RFX1, XRCC3, EPHA5, DNASE2B, UBE2W, PAN3, PRPF18, BRPF3, ZNF516, DOCK3, RBM26, CNN3, TMEM169, UGT2A3, NEUROD2, NOL9,
HOXB5, OGA, DDX20, DUSP5, MYNN, ARHGAP31, BPIFB6, ZDHHC16, COQ10B, C3orf70, LIPH, GSTM5, SDR9C7, CCL3L3, TNKS2, DALRD3, TMEM243, LALBA, SRRM4, SREBF1, CXXC5, TRIM24, CBLL1, PTGFR, NANOS2,
BBIP1, BRINP2, HOXB9, OVCA2, CRYBG3, FMO3, KIF3B, CACNG7, SLC37A1, DPF1, PPIC, VIPR2, FAM228A, NR4A1, MAB21L3, C2orf76, TPST2, PKHD1L1, BAG5, UQCC4, MIDN, ZDHHC7, RASL11B, PCDHA9, CDCA8,
CTNND2, GAD1, MISP, GNAI1, GPR156, GCM1, TNIP3, IL6, RRH, FBXO24, SCP2D1, MXD4, IL25, WIPI2, RBM10, NHERF1, KPNB1, LRR1, MS4A13, RAD23B, SRPK1, PIM1, SLC16A2, IGFBP1, GLI1,
SRP19, ITFG2, PLA2G4B, RAD1, CNOT11, MGST2, H2AC15, GARIN2, RHBDL3, CPNE8, DTX3, SELENON, TRIM10, UHRF2, C16orf54, CCDC198, ADAM21, EDN2, PICK1, TNFRSF8, OTOP1, PNN, TM2D2, SNX17, TRIM6,
MYO10, RSL24D1, GRK4, ZKSCAN5, CKAP4, H4C16, UBE2Z, APEX2, HELZ, POLD3, PRDM16, RNF20, NEK9, CES5A, SIPA1L1, EHD2, PLSCR4, HCN4, NPR1, IRF2, HMBOX1, GRAMD2A, MTFP1, ERCC6L2, DISP3,
SLC25A21, FDXR, PTGDR2, PXMP2, STEAP3, SEC24C, FUT2, LIG4, BANF1, CDCA4, HSD17B14, METTL4, ZNF688, POLR3GL, FASTK, PHPT1, INPPL1, HAPSTR1, UBQLN4, NOTCH1, CCR3, IMPDH1, C5AR1, DNAJB5, XPR1,
ATN1, FKBP8, RCE1, NAGLU, BCL2L13, ATRX, UNC13A, NKAPL, APOLD1, TSPAN15, CCDC106, PATL1, SH2B1, PCDHGB3, TIMM21, FUBP3, GRM6, CD164, CPD, LRRC4C, ARNT, LIN28A, MPEG1, GDPD5, PTGES,
TRAFD1, AGTRAP, PRPH, FGF6, HPSE, MARCHF4, REM2, CCDC174, DDIT3, BRICD5, CBLIF, SHANK3, MAP7D3, ZSWIM6, CPSF1, RBMX, TMEM114, CDCA5, MS4A7, KCNQ1, NEUROG2, PSORS1C2, C5orf15, AGBL5, FHIP1B,
PTPRZ1, ZWILCH, HNRNPM, THSD7B, ANAPC11, SORCS2, OR4D6, FUT7, ESRP1, RAB8B, RAI2, GTF2E1, METTL5, RTL6, TRAT1, ATP2B2, ACTL6A, CEP295, SLC7A8, KCTD21, APAF1, RNF133, INHA, SPATA16, ARHGAP6,
IGHMBP2, TWNK, LACC1, MITF, DRC5, CASC3, HIRIP3, ZNF235, PTDSS2, UBTD1, PFAS, ZMAT5, TCFL5, SERPINB9, CELF4, PTGER3, BMP1, TMC8, DCAF13, PTPN4, TSEN2, FOXJ2, NTRK3, RASA4, TIPE1,
ARHGEF6, JAM2, BRI3, MRC2, SPATA6, PHF6, ABHD16B, SORCS3, AADACL4, SH3BGRL, TP73, TCERG1L, FAM110B, CENPB, MOCOS, UBP1, CALB2, SYCP2, KIF6, FAM131B, DAPP1, CHFR, TLN2, RNF114, GSAP,
GPR3, PCGF3, CHRNA9, KLK9, HOXD3, SOWAHD, KCNH2, MCUB, PRKAG3, MYBL2, TECRL, CEACAM19, TOGARAM1, MUTYH, B3GAT3, ZC3H3, TMEM150B, MAK16, RERG, SLC15A3, NDUFAF4, CHMP2B, INSM2, OSBPL3, POLE2,
POLDIP3, CABP2, CREB1, CA12, NCOA2, CNOT9, PIEZO1, SNAI1, MTOR, MEX3D, SUMO2, NANOS1, CD300A, ADGRG1, PLEKHM3, HIF3A, ZBTB41, POLR2E, PTK2B, USP31, RSPO3, NOBOX, PRSS23, TNNI3K, PTPN13,
LGR4, STK10, KCND3, INTS13, MAJIN, TMEM181, GSDMA, OR5I1, GASK1B, CA5B, GLI3, KCNA4, MED25, TEX46, SUCNR1, IRF2BPL, C1orf185, SPIDR, DLG1, MED10, CBY2, LRBA, RNF169, MARK2, TAF1C,
FGD3, RXFP4, MAGED1, ATF1, TMEM106B, MRPL46, KIF24, PROKR2, GADD45A, WDR76, MSX2, SYK, ZGRF1, NOAZFP, TUFT1, STK31, ZNF638, GALNT18, FFAR3, NR1I2, CITED1, SLC31A2, LOC101928220, RFLNB, CA11,
PNISR, DCPS, GATAD2B, ACAP2, AIG1, TLR2, PARD6B, XYLB, FOXK2, HACD2, ALDH1A3, METTL24, ATXN7, SCX, TTC13, ISX, TIPE2, UBR3, CYB5D1, ZCCHC8, AFM, ERBB4, C12orf56, SEC22A, CYP20A1,
LMOD2, BLTP1, SLC1A3, FOXA2, PPARGC1B, ABCA12, ALKBH5, STX6, SALL4, WASF2, OPRD1, PATJ, URM1, MTA1, RASSF3, COMMD4, PLA2G2E, BTG1, FGF8, CSNK1G1, USP12, RHOBTB2, DPYSL3, BICD2, ACR,
MAN2A2, TSACC, ZNF558, UTP11, ATG16L1, PGAM5, PROK2, SLX9, LCORL, DGKD, TAF5L, PGK2, RAB38, COXFA4L3, CLHC1, SPTBN4, SEBOX, PURG, GABRB3, AGBL2, DHRS9, STRBP, APOC2, DCX, ZNF780B,
LOC101929469, GNB4, DLGAP1, CD14, GPR174, DIMT1, ZC3H12D, ACTR5, CASP2, DENND1A, KHDRBS1, DCUN1D4, XKR5, MACROD2, ASIC5, PELO

Low expression (46):
- KIFC2 (kinesin family member C2)
- CCDC154 (coiled-coil domain containing 154)
- GNB2 (G protein subunit beta 2)
- KCTD10 (potassium channel tetramerization domain containing 10)
- CMTM4 (CKLF like MARVEL transmembrane domain containing 4)
- YWHAB (tyrosine 3-monooxygenase/tryptophan 5-monooxygenase activation protein beta)
- RXRB (retinoid X receptor beta)
- ZBTB24 (zinc finger and BTB domain containing 24)
- GAS6 (growth arrest specific 6)
- PCYOX1 (prenylcysteine oxidase 1)
- PDGFRA (platelet derived growth factor receptor alpha)
- KAZN (kazrin, periplakin interacting protein)
- VWA1 (von Willebrand factor A domain containing 1)
- CGRRF1 (cell growth regulator with ring finger domain 1)
- ARHGAP17 (Rho GTPase activating protein 17)
- APP (amyloid beta precursor protein)
- ATP5PO (ATP synthase peripheral stalk subunit OSCP)
- DPH6 (diphthamine biosynthesis 6)
- MAPK9 (mitogen-activated protein kinase 9)
- ABHD14B (abhydrolase domain containing 14B)
- KLC2 (kinesin light chain 2)
- FGF13 (fibroblast growth factor 13)
- CNIH1 (cornichon family member 1)
- RNH1 (ribonuclease/angiogenin inhibitor 1)
- STMN4 (stathmin 4)
- COMMD5 (COMM domain containing 5)
- SLC19A1 (solute carrier family 19 member 1)
- ZNF358 (zinc finger protein 358)
- PSMC1 (proteasome 26S subunit, ATPase 1)
- NDUFV2 (NADH:ubiquinone oxidoreductase core subunit V2)
- CCDC136 (coiled-coil domain containing 136)
- SLC45A3 (solute carrier family 45 member 3)
- P2RY14 (purinergic receptor P2Y14)
- TNFRSF12A (TNF receptor superfamily member 12A)
- HSPB7 (heat shock protein family B (small) member 7)
- CHCHD4 (coiled-coil-helix-coiled-coil-helix domain containing 4)
- HEATR1 (HEAT repeat containing 1)
- CTPS1 (CTP synthase 1)
- SST (somatostatin)
- SDHA (succinate dehydrogenase complex flavoprotein subunit A)
- CD1D (CD1d molecule)
- PSTPIP2 (proline-serine-threonine phosphatase interacting protein 2)
- MMAA (metabolism of cobalamin associated A)
- SHMT1 (serine hydroxymethyltransferase 1)
- GPR137 (G protein-coupled receptor 137)
- MGARP (mitochondria localized glutamic acid rich protein)
